Gene list: GOBP_BASE_EXCISION_REPAIR
Species: Homo sapiens
Database: MSigDB 2026.2.Hs, GO biological process
Description: base-excision repair
Exact source: GO:0006284

Members (51):
ADPRS, ANP32A, APEX1, APEX2, DNA2, ERCC5, ERCC6, FAM168A, FEN1, HMGA1, HMGA2, HMGB1, HMGB2, HUWE1, LIG1, LIG3, LIG4, MBD4, MPG, MUTYH, NEIL1, NEIL2, NEIL3, NME1, NTHL1,
OGG1, PARG, PARP1, PNKP, POLB, POLD1, POLE, POLG, POLL, POLQ, PRMT6, RPA1, RPA2, RPA3, RPS3, SET, SIRT6, SMUG1, TDG, TREX1, UNG, USP47, WRN, XPA, XRCC1,
XRCC4
